PARTINGTON X-LINKED MENTAL RETARDATION SYNDROME
Homo sapiens, DisGeNET, all sources

UMLS: C0796250
Class: Disease or Syndrome

Score 0.3 or more (8):
- ARX (aristaless related homeobox)
- GRIA3 (glutamate ionotropic receptor AMPA type subunit 3)
- PAK3 (p21 (RAC1) activated kinase 3)
- POLA1 (DNA polymerase alpha 1, catalytic subunit)
- RPL10 (ribosomal protein L10)
- KDM5C (lysine demethylase 5C)
- CASK (calcium/calmodulin dependent serine protein kinase)
- BRWD3 (bromodomain and WD repeat domain containing 3)

Score below 0.1, mostly text-mined (3):
- DLG3 (discs large MAGUK scaffold protein 3)
- STMN1 (stathmin 1)
- MECP2 (methyl-CpG binding protein 2)
